# HNF1A (HNF1 homeobox A)

Organism: Homo sapiens
Source: ChEA3 tissue library, muscle
Content: genes co-expressed with the factor in samples of this tissue

Co-expressed genes (300):
SLC39A5, MEP1A, CDHR5, FOLH1, CLDN2, CUBN, VIL1, CYP2W1, MAGEB10, SI, PCDH11Y, IHH, AL049794.1, HNF4A, GSTA1, AMN, RP11-492D6.3, MACC1, ELAPOR1, SLC13A5, C1orf210, IL40, MTCO1P25, MCHR2, SACK1F,
APOB, MARVELD3, AC110926.4, HNF4G, GJB1, GOSR1, METTL2B, A1CF, CEACAM22P, OLA1P2, BCL2L14, C15orf40, IL23R, PRORY, STAP2, RP11-648O15.1, RP11-624J6.2, NR1I2, LRRC57, ANXA13, KIF12, CTC-559E9.6, RP11-809N15.3, OR13I1P, RBP2,
TMEM239, TSPAN10, HHLA2, WDR31, SLC35E3, ACY3, SLC15A1, MOGAT2, CCL28, ZNF101, RP11-597G23.1, AC068044.1, MZB1, MARVELD2, PBOV1, RP1-76C18.1, ZNF766, MAP3K13, PIWIL3, SPIRE2, MYO1A, CACNA1A, GRM7, SLC26A8, PRR15L,
BCL2L15, TMEM236, HINFP, RP13-130D24.1, FFAR4, EPHA10, NCMAP, SYTL1, HAP1, TSLIG3C, PRSS40A, ZBTB8A, LRTOMT, SLC2A2, AIPL1, MAB21L4, TASL, NKAP, NR5A2, KLHL6, TCF23, SLIRP-OT1, OTOP3, ZNF506, IDO2,
APOBEC1, ZNF585A, CCR6, DDC, SLC27A5, SGSM1, ZNF793, TMEM45B, PRDM7, ZNF383, AK9, GPR12, IKZF3, SLC35A3, PYHIN1, RP4-614C10.3, GTF2IP11, ZNF713, TMPRSS4, SPN, CCL22, DDX50P1, SIGLEC8, OR7D2, CA5A,
RASEF, EFCAB11, OTC, NANOGP1, CLEC4C, DZANK1, SMIM24, CYP3A5, ALG11, CFAP68, ZNF8, DISP2, MPLKIP, FAM221A, TRPM3, SSTR2, DNAAF1, USP8, ZNF554, PSD4, SLC30A10, RP11-58E21.1, SLC5A5, SIGLEC10, GUCA2B,
CNOT2, MYT1L, ZBTB25, CCL25, WFDC8, SLC12A3, LYRM4, RP11-455G16.1, FBXO48, ZNF716, AGBL4, RP13-198D9.4, MTND4P20, ZBTB8B, PRR3, MTO1, SFTPC, TMEM192, GPALPP1, RP11-347J14.4, ZNF382, KIN, AC016894.1, ZNF562, CHGA,
IL22RA1, SPEF2, MRNIP, RABGAP1L, ALG14, RP11-1016B18.1, ISX, ZNF527, PEX26, KLC3, IYD, GFI1B, MISP, PNLIPRP1, ZNF665, CTB-134H23.3, ADAMTSL3, PROM2, PPP5D1P, MOBP, NIBAN3, ZNG1A, DLEU1, ZNF347, TRPM6,
LRG1, RPS6KA5, CYP2C18, ACBD7, CATSPERG, ZC3H12D, NPFFR1, ACTL11P, FAM153CP, RP11-111M22.2, RP1-296G17.3, EFCAB3, YWHAQP5, CLRN3, ZNF677, ZNF829, ZFP14, ZNF396, RP11-287F9.1, SLC7A9, CDHR4, ORC4, SULT1B1, ZFP82, TTC22,
RP11-307A17.2, ZNF26, HELB, CRISP1, TRAPPC2, GCNT3, FCRL2, TMEM116, KIAA1328, NANOG, PXMP4, CORO2A, LY75, ATP10B, SLC19A4P, AC008072.1, ZNHIT3, ZNF674, LRRTM4, RP11-10O17.1, TM4SF20, HYKK, SNX29P2, SLC6A20, RNFT2,
AL354828.1, GDPD1, MTND2P12, MRPS17P1, CCDC125, FAM227A, NOPCHAP1, SLC44A3-AS1, RDH16, C2orf81, SIDT1, HCAR1, RP11-169L17.3, CDC20B, RPAP2, WDR93, WHAMMP2, CYP4F8, SH2D3A, FBXO43, KIR3DX1, RP11-793K1.1, AK7, ATP9B, WNT9B,
EXD1, FMO5, SLC37A2, RP11-339B9.1, XPNPEP3, GPR82, ZNF200, SLC14A2, MIA2, NOS2P3, FSIP2, SMC1B, CYB5R5, ZNF445, CCDC30, SMAD2, CCDC158, GOLGA6L22, P2RX5-TAX1BP3, SFT2D2, ANGPT4, RNF125, REG4, RP11-709A23.2, IARS2P1
